Organism: Homo sapiens
Source: Gene Ontology annotations
Aspect: biological process
Evidence codes: IDA direct assay; IMP mutant phenotype

Genes annotated directly (3):
- AKT2 (AKT serine/threonine kinase 2): involved in, IMP PMID:23444369
- NCK1 (NCK adaptor protein 1): involved in, IDA PMID:11959995
- PKP1 (plakophilin 1): involved in, IMP PMID:23444369

GO term: positive regulation of cap-dependent translational initiation
Any process that activates or increases the frequency, rate or extent of cap-dependent translational initiation.
Identifier: GO:1903676
Synonyms: up regulation of cap-dependent translational initiation; up-regulation of cap-dependent translational initiation; upregulation of cap-dependent translational initiation
Parent terms: is a regulation of cap-dependent translational initiation; is a positive regulation of cytoplasmic translational initiation
Regulates: positively regulates cap-dependent translational initiation
